GO term: hexose transmembrane transporter activity
Species: Bos taurus
Database: Gene Ontology annotations
Description: Enables the transfer of a hexose sugar, a monosaccharide with 6 carbon atoms, from one side of a membrane to the other.
Identifier: GO:0015149
Parent terms: is a monosaccharide transmembrane transporter activity
Child terms with annotated genes: fructose transmembrane transporter activity (6); galactose transmembrane transporter activity (3); hexose uniporter activity (1); hexose:proton symporter activity (1); fucose transmembrane transporter activity (1); mannose transmembrane transporter activity (1); D-glucose transmembrane transporter activity (16)
Aspect: molecular function
Evidence codes: IEA electronic annotation

Genes annotated directly (2):
- SLC5A10 (solute carrier family 5 member 10): enables, IEA
- SLC5A9 (solute carrier family 5 member 9): enables, IEA

Further genes annotated to more specific terms (16):
- SLC5A3 (solute carrier family 5 member 3)
- SLC2A11 (solute carrier family 2 member 11)
- SLC5A1 (solute carrier family 5 member 1)
- FDFT1 (farnesyl-diphosphate farnesyltransferase 1)
- SLC2A3 (solute carrier family 2 member 3)
- SLC2A9 (solute carrier family 2 member 9)
- SLC2A5 (solute carrier family 2 (facilitated glucose/fructose transporter), member 5)
- SLC2A8 (solute carrier family 2 member 8)
- SLC2A10 (solute carrier family 2 member 10)
- SLC2A4 (solute carrier family 2 member 4)
- SLC2A12 (solute carrier family 2 member 12)
- SLC2A1 (solute carrier family 2 member 1)
- LOC538810 (solute carrier family 2, facilitated glucose transporter member 3-like)
- SLC45A1 (solute carrier family 45 member 1)
- SLC5A11 (solute carrier family 5 member 11)
- SLC2A2 (solute carrier family 2 member 2)
